Gene list: fructose transmembrane transport
Species: Homo sapiens
Database: Harmonizome dataset GO Biological Process Annotations 2025
Link: http://amigo.geneontology.org/amigo/term/GO:0015755
Set type: biological process
Association: gene-biological process associations from curated gene annotations
Measurement: association by literature curation

Genes (8):
SLC2A11, SLC2A2, SLC2A3, SLC2A5, SLC2A6, SLC2A7, SLC2A8, SLC2A9
